hyperlipoproteinemia type III
Rattus norvegicus, Rat Genome Database disease ontology annotations

A familial hyperlipidemia that has material basis in by homozygous, compound heterozygous, or heterozygous mutation in the APOE gene on chromosome 19q13.

Identifier: DOID:3145
Synonyms: apolipoprotein E, deficiency or defect of; carbohydrate induced hyperlipemia; Dysbetalipoproteinemia; DYSBETALIPOPROTEINEMIA DUE TO DEFECT IN APOLIPOPROTEIN E-d; Familial Dysbetalipoproteinemia; familial hypercholesterolaemia with hyperlipaemia
Parent terms: is a Apolipoprotein E, Deficiency or Defect of; is a Hyperlipoproteinemias
Child terms with annotated genes: Hyperlipemia with Familial Hypercholesterolemic Xanthomatosis (1); Floating-Betalipoproteinemia (1); Broad-Betalipoproteinemia (1)
Evidence codes: ISO sequence orthology

Genes annotated directly (5):
- Apoa5 (apolipoprotein A5): ISO from CTD PMID:16143024
- Apoc3 (apolipoprotein C3): ISO PMID:2879788
- Apoe (apolipoprotein E): ISO from OMIM; ISO from ClinVar PMID:10432380; ISO from CTD PMID:12506591; 3 more
- Ldlr (low density lipoprotein receptor): ISO from ClinVar PMID:20809525
- Ldlrap1 (low density lipoprotein receptor adaptor protein 1): ISO from CTD
